eating disorder
Xenopus tropicalis, Alliance of Genome Resources disease annotations

A disease of mental health that is characterized by abnormal eating habits that may involve either insufficient or excessive food intake to the detriment of an individual's physical and emotional health.

Identifier: DOID:8670
Synonyms: appetite disorder; appetite disorders; Eating Disorders; Feeding and Eating Disorders; feeding disorder; feeding disorders
Parent terms: is a disease of mental health
Child terms with annotated genes: neuronal ceroid lipofuscinosis 15 (1); bulimia nervosa (3); anorexia nervosa (4)
Evidence codes: IEA electronic annotation

Associated genes (5):
- drd1 (dopamine receptor D1): marker via orthology, IEA based on Drd1 (Rno)
- drd2 (dopamine receptor D2): marker via orthology, IEA based on Drd2 (Rno)
- mc4r (melanocortin 4 receptor): implicated via orthology, IEA based on MC4R (Hsa)
- hdac4 (histone deacetylase 4): implicated via orthology, IEA based on HDAC4 (Hsa), Hdac4 (Mmu)
- drd4 (dopamine receptor D4): marker via orthology, IEA based on Drd4 (Rno)

Further genes annotated to more specific terms (8):
- akap6 (A-kinase anchoring protein 6)
- clcn6 (chloride channel, voltage-sensitive 6)
- comt (catechol-O-methyltransferase)
- comt.2 (catechol-O-methyltransferase gene 2)
- htr4 (5-hydroxytryptamine (serotonin) receptor 4, G protein-coupled)
- igfals (insulin like growth factor binding protein acid labile subunit)
- LOC100135405 (uncharacterized LOC100135405)
- nr3c1 (nuclear receptor subfamily 3 group C member 1)
